ZNF600 (zinc finger protein 600)
Homo sapiens, ChEA3 tissue library, innate immunity

Content: genes co-expressed with the factor in samples of this tissue

Co-expressed genes (300):
MYL12B, RIOK2, EMC3, UBE2L3, PSMC6, PDCD10, RPF1, ALG2, MYL12A, ZNF140, PNO1, UBE2F, PSMA4, PSMA1, PSMA5, POP4, MTRF1L, TRAPPC4, C14orf119, ACOT9, NRBF2, WASHC3, TANK, TXN, LLPH,
SRP19, PUS3, SLC35B3, C18ORF21, GTF2E2, VPS29, PSMA2, SEC61B, ZNF394, HOMEZ, WDR33, MED4, SP100, YY1AP1, ZNF845, GNG5, EOLA2, PSMA3, PRPF4, FASTKD4, NDUFA9, VMA12, ZNF350, KGD4, ZDHHC6,
C8orf76, EIF1AD, AKR1E2, B2M, VTI1A, ANKRD49, LINS1, NIT2, ANXA7, ABRAXAS2, IFT25, ARPC5, BID, PSMA6, INTS5, OSTF1, ORMDL2, MRPL47, RPP38, MRPL13, CHFR, ATP6V0E1, HTATIP2, USP15, ARAF,
GPX4, VAMP7, KDM8, CCNC, GRPEL1, UTP6, ZNF222, POLR3C, POLG, HINT1, CFLAR, RPP30, ATP1B3, VRK3, SIRAL1, RTRAF, PSMC2, COX5A, ATG4A, POLR2K, S100A11, NXF1, RMC1, CHCHD2, ZSWIM3,
METTL18, ZNF267, ESD, ERVK3-1, MPC2, C1orf50, DDX56, UFD1, PSMB1, CYTH1, CHTOP, DNPEP, TRAPPC3, EMG1, MGAT2, BIN3, SAP18, COQ10B, TALDO1, ZNF416, ZW10, EXOSC8, OSTC, CD83, TPM3P9,
UBB, TOMM5, MAT2B, PSME2, OSER1, MRPS28, UQCRFS1, IRAK4, TMEM126B, PSMC1, FASTKD2, SMIM12, EDEM1, DHX8, MRPS7, DAP3, IAH1, FBXL12, CHKB, LAMTOR5, ZNF597, JAGN1, RBIS, NMI, DERL1,
CHTF8, LIN37, ANAPC10, FRG1, CYB5A, NPLOC4, PSMD9, PDRG1, ZC3HC1, UQCC4, PHF5A, CDK7, PLGRKT, MED7, INTS12, MLH1, EIF3I, SLC50A1, TAF9, PTRH2, DDX39A, PSMB7, ZNF526, DDX27, C6orf47,
PSMB4, PSMB3, CPSF3, PTPN2, MTHFD2, ZDHHC13, MRPL32, THG1L, TRADD, SAT1, SDHAF2, TMEM39A, MTRR, MTERF3, RPL36AL, TGDS, TMEM208, TPK1, DUSP5, SLC25A33, UBE2I, ELAC1, SQOR, STAT6, RNF6,
TRMT10C, MAD2L1BP, SELENOS, THOC7, PRR13, FLAD1, DHDDS, GSKIP, HIGD1A, RP11-111K18.1, PHF11, ZNF800, LSG1, PINX1, ZNF808, ERP44, NDUFA6, CNOT11, GPN1, EIF2B4, GSS, NAT1, NSUN3, EIF1, NIBAN1,
MRPS22, TRAFD1, ZUP1, STX18, AVEN, TIMM9, NDUFB4, EOLA1, TRAPPC2B, TFB1M, JAK1, ZNF256, MRPL14, SERTAD3, C11orf98, RNF31, TTC4, SAP30BP, ZNF582, CNOT9, MED27, NR2C2AP, EIF6, MRPL15, USP25,
PPHLN1, RPL21, TIMM23, RP3-461F17.3, SLC5A6, NANS, ARL8B, RBM22, SPRYD4, LIPT1, IMP4, ALKBH3, RP1-145M24.1, GSTP1, ZSCAN32, PPP3CC, HPRT1, ERAL1, CSF2RA, VRK2, BFAR, AAR2, BECN1, PPP2R3C, TPRKB,
CWF19L1, KRTCAP2, PIR, NMRK1, SMIM26, SGF29, EIF4A1, ZNF764, ACTL10, SUPT4H1, EXOSC1, CASP7, AUP1, RNF144B, NADSYN1, STK4, DUS3L, GLRX2, CCDC77, ACSL5, UBE2Z, SNRPC, MED17, SELENOF, PRXL2C
